Organism: Gallus gallus
Source: miEAA, miRBase Seed family mature

microRNAs (1):
- gga-miR-12277-3p

microRNA set: UUGGGUG
